Organism: Homo sapiens
Source: miEAA, GO Annotations indirect mature

microRNAs (385):
hsa-let-7a-3p, hsa-let-7b-3p, hsa-let-7b-5p, hsa-let-7c-3p, hsa-let-7f-1-3p, hsa-let-7f-2-3p, hsa-miR-1-5p, hsa-miR-101-3p, hsa-miR-1185-1-3p, hsa-miR-1185-2-3p, hsa-miR-1206, hsa-miR-1208, hsa-miR-122-5p, hsa-miR-1228-3p, hsa-miR-1229-3p, hsa-miR-1237-5p, hsa-miR-1238-5p, hsa-miR-124-3p, hsa-miR-1247-3p, hsa-miR-1271-3p, hsa-miR-1273h-5p, hsa-miR-1277-5p, hsa-miR-1279, hsa-miR-128-1-5p, hsa-miR-128-2-5p,
hsa-miR-128-3p, hsa-miR-1281, hsa-miR-129-5p, hsa-miR-1299, hsa-miR-1301-3p, hsa-miR-1304-3p, hsa-miR-1305, hsa-miR-130a-3p, hsa-miR-130b-3p, hsa-miR-1322, hsa-miR-1323, hsa-miR-1343-3p, hsa-miR-135a-3p, hsa-miR-138-1-3p, hsa-miR-139-3p, hsa-miR-140-5p, hsa-miR-141-5p, hsa-miR-142-5p, hsa-miR-143-5p, hsa-miR-144-3p, hsa-miR-1468-3p, hsa-miR-148a-3p, hsa-miR-149-3p, hsa-miR-153-5p, hsa-miR-16-5p,
hsa-miR-181a-5p, hsa-miR-181b-5p, hsa-miR-181c-5p, hsa-miR-181d-5p, hsa-miR-183-5p, hsa-miR-186-3p, hsa-miR-186-5p, hsa-miR-18a-5p, hsa-miR-1908-5p, hsa-miR-1909-5p, hsa-miR-1915-5p, hsa-miR-193a-3p, hsa-miR-193b-3p, hsa-miR-197-3p, hsa-miR-1976, hsa-miR-19a-3p, hsa-miR-19b-3p, hsa-miR-200b-3p, hsa-miR-200c-3p, hsa-miR-202-5p, hsa-miR-204-3p, hsa-miR-205-5p, hsa-miR-206, hsa-miR-20a-5p, hsa-miR-2110,
hsa-miR-2114-5p, hsa-miR-2115-5p, hsa-miR-216a-5p, hsa-miR-218-5p, hsa-miR-219a-1-3p, hsa-miR-219a-2-3p, hsa-miR-221-3p, hsa-miR-2276-3p, hsa-miR-2277-3p, hsa-miR-23a-5p, hsa-miR-23b-5p, hsa-miR-24-3p, hsa-miR-2467-5p, hsa-miR-25-3p, hsa-miR-2681-3p, hsa-miR-2681-5p, hsa-miR-26b-5p, hsa-miR-27a-3p, hsa-miR-27b-5p, hsa-miR-28-5p, hsa-miR-301a-3p, hsa-miR-301b-3p, hsa-miR-302a-3p, hsa-miR-302b-3p, hsa-miR-302c-3p,
hsa-miR-302d-3p, hsa-miR-302e, hsa-miR-30b-3p, hsa-miR-30c-1-3p, hsa-miR-30c-2-3p, hsa-miR-31-5p, hsa-miR-3121-3p, hsa-miR-3122, hsa-miR-3133, hsa-miR-3135b, hsa-miR-3136-5p, hsa-miR-3149, hsa-miR-3153, hsa-miR-3155a, hsa-miR-3155b, hsa-miR-3157-3p, hsa-miR-3176, hsa-miR-3177-5p, hsa-miR-3185, hsa-miR-3192-5p, hsa-miR-3194-3p, hsa-miR-3195, hsa-miR-320a-3p, hsa-miR-323a-3p, hsa-miR-323b-3p,
hsa-miR-324-3p, hsa-miR-325, hsa-miR-331-3p, hsa-miR-335-5p, hsa-miR-337-3p, hsa-miR-338-5p, hsa-miR-340-5p, hsa-miR-342-3p, hsa-miR-34a-5p, hsa-miR-34b-3p, hsa-miR-34c-5p, hsa-miR-3613-3p, hsa-miR-3613-5p, hsa-miR-3652, hsa-miR-3660, hsa-miR-3665, hsa-miR-3666, hsa-miR-3677-5p, hsa-miR-3679-3p, hsa-miR-3689a-3p, hsa-miR-3689b-3p, hsa-miR-3689c, hsa-miR-369-3p, hsa-miR-3692-3p, hsa-miR-372-3p,
hsa-miR-373-3p, hsa-miR-374b-3p, hsa-miR-377-3p, hsa-miR-378a-3p, hsa-miR-378b, hsa-miR-378c, hsa-miR-378d, hsa-miR-378e, hsa-miR-378f, hsa-miR-378h, hsa-miR-378i, hsa-miR-3913-5p, hsa-miR-3922-3p, hsa-miR-3926, hsa-miR-3941, hsa-miR-3944-5p, hsa-miR-3976, hsa-miR-422a, hsa-miR-4258, hsa-miR-4271, hsa-miR-4275, hsa-miR-4279, hsa-miR-429, hsa-miR-4294, hsa-miR-4295,
hsa-miR-431-5p, hsa-miR-4312, hsa-miR-4314, hsa-miR-4423-5p, hsa-miR-4430, hsa-miR-4436b-5p, hsa-miR-4438, hsa-miR-4439, hsa-miR-4446-5p, hsa-miR-4476, hsa-miR-4484, hsa-miR-4485-5p, hsa-miR-4493, hsa-miR-4496, hsa-miR-450a-1-3p, hsa-miR-4511, hsa-miR-4513, hsa-miR-4522, hsa-miR-4526, hsa-miR-4527, hsa-miR-454-3p, hsa-miR-454-5p, hsa-miR-455-3p, hsa-miR-4638-3p, hsa-miR-4643,
hsa-miR-4646-5p, hsa-miR-4658, hsa-miR-466, hsa-miR-4660, hsa-miR-4662a-5p, hsa-miR-4667-5p, hsa-miR-4672, hsa-miR-4700-5p, hsa-miR-4707-3p, hsa-miR-4722-3p, hsa-miR-4725-3p, hsa-miR-4728-5p, hsa-miR-4729, hsa-miR-4731-5p, hsa-miR-4735-5p, hsa-miR-4753-5p, hsa-miR-4755-5p, hsa-miR-4758-5p, hsa-miR-4772-3p, hsa-miR-4775, hsa-miR-4778-5p, hsa-miR-4781-3p, hsa-miR-4782-5p, hsa-miR-4789-3p, hsa-miR-4789-5p,
hsa-miR-4793-5p, hsa-miR-4795-3p, hsa-miR-4796-3p, hsa-miR-484, hsa-miR-485-3p, hsa-miR-487a-5p, hsa-miR-487b-5p, hsa-miR-491-3p, hsa-miR-494-3p, hsa-miR-5001-3p, hsa-miR-5003-3p, hsa-miR-5006-3p, hsa-miR-5007-3p, hsa-miR-504-3p, hsa-miR-5047, hsa-miR-510-3p, hsa-miR-511-5p, hsa-miR-516b-5p, hsa-miR-518a-5p, hsa-miR-519a-3p, hsa-miR-519b-3p, hsa-miR-519c-3p, hsa-miR-520a-3p, hsa-miR-520b-3p, hsa-miR-520c-3p,
hsa-miR-520d-3p, hsa-miR-520e-3p, hsa-miR-520g-3p, hsa-miR-520h, hsa-miR-527, hsa-miR-539-3p, hsa-miR-543, hsa-miR-548ac, hsa-miR-548aj-5p, hsa-miR-548an, hsa-miR-548as-3p, hsa-miR-548aw, hsa-miR-548az-5p, hsa-miR-548bb-3p, hsa-miR-548d-3p, hsa-miR-548f-5p, hsa-miR-548g-5p, hsa-miR-548h-3p, hsa-miR-548o-3p, hsa-miR-548q, hsa-miR-548s, hsa-miR-548t-5p, hsa-miR-548x-5p, hsa-miR-548z, hsa-miR-550a-3-5p,
hsa-miR-550a-5p, hsa-miR-550b-2-5p, hsa-miR-5581-3p, hsa-miR-5582-3p, hsa-miR-5582-5p, hsa-miR-5584-5p, hsa-miR-5588-3p, hsa-miR-5590-3p, hsa-miR-568, hsa-miR-5682, hsa-miR-5689, hsa-miR-5693, hsa-miR-5696, hsa-miR-5698, hsa-miR-5706, hsa-miR-571, hsa-miR-582-3p, hsa-miR-582-5p, hsa-miR-585-5p, hsa-miR-586, hsa-miR-590-3p, hsa-miR-615-3p, hsa-miR-619-5p, hsa-miR-630, hsa-miR-6499-3p,
hsa-miR-6501-5p, hsa-miR-6503-5p, hsa-miR-6504-3p, hsa-miR-6506-5p, hsa-miR-6507-5p, hsa-miR-6509-3p, hsa-miR-651-3p, hsa-miR-6512-5p, hsa-miR-6513-5p, hsa-miR-6516-5p, hsa-miR-657, hsa-miR-660-3p, hsa-miR-663a, hsa-miR-6722-5p, hsa-miR-6727-3p, hsa-miR-6731-5p, hsa-miR-6733-5p, hsa-miR-6736-3p, hsa-miR-6739-5p, hsa-miR-6741-5p, hsa-miR-6742-3p, hsa-miR-6747-3p, hsa-miR-6750-5p, hsa-miR-6757-5p, hsa-miR-6760-3p,
hsa-miR-6768-3p, hsa-miR-6777-5p, hsa-miR-6778-3p, hsa-miR-6779-5p, hsa-miR-6780a-5p, hsa-miR-6780b-5p, hsa-miR-6783-3p, hsa-miR-6785-5p, hsa-miR-6787-3p, hsa-miR-6787-5p, hsa-miR-6788-5p, hsa-miR-6789-3p, hsa-miR-6790-5p, hsa-miR-6791-3p, hsa-miR-6793-3p, hsa-miR-6796-3p, hsa-miR-6799-5p, hsa-miR-6822-5p, hsa-miR-6825-5p, hsa-miR-6829-3p, hsa-miR-6830-3p, hsa-miR-6836-3p, hsa-miR-6840-5p, hsa-miR-6852-5p, hsa-miR-6855-3p,
hsa-miR-6857-3p, hsa-miR-6870-3p, hsa-miR-6872-3p, hsa-miR-6876-5p, hsa-miR-6878-5p, hsa-miR-6883-3p, hsa-miR-6883-5p, hsa-miR-6886-3p, hsa-miR-6889-5p, hsa-miR-6890-3p, hsa-miR-7-5p, hsa-miR-7106-5p, hsa-miR-7151-3p, hsa-miR-7153-3p, hsa-miR-744-3p, hsa-miR-744-5p, hsa-miR-769-3p, hsa-miR-8063, hsa-miR-8066, hsa-miR-8084, hsa-miR-8085, hsa-miR-8089, hsa-miR-874-3p, hsa-miR-887-5p, hsa-miR-888-3p,
hsa-miR-892b, hsa-miR-9-3p, hsa-miR-924, hsa-miR-92a-3p, hsa-miR-93-5p, hsa-miR-938, hsa-miR-939-3p, hsa-miR-9500, hsa-miR-96-3p, hsa-miR-98-3p

microRNA set: regulation of chromosome organization (GO:0033044)
